Compound: PD085940
Species: Homo sapiens
Database: Probes & Drugs

Targets (38):
- ALDH1A1 (aldehyde dehydrogenase 1 family member A1): biochemical pActivity 4.4
- AMPC: biochemical pActivity 4.25
- BLM (BLM RecQ like helicase): biochemical pActivity 5.25
- CTNNB1 (catenin beta 1): cellular pActivity 6.52
- DNAB: biochemical pActivity 7.32
- GALK1 (galactokinase 1): biochemical pActivity 5.92
- GPR55 (G protein-coupled receptor 55): biochemical pActivity 5.13
- HPGD (15-hydroxyprostaglandin dehydrogenase): biochemical pActivity 4.5
- HTT (huntingtin): biochemical pActivity 4.45
- ISPE: biochemical pActivity 5.78
- KDM4E (lysine demethylase 4E): biochemical pActivity 4.72
- KMT2A (lysine methyltransferase 2A): biochemical pActivity 4.7
- L3MBTL1 (L3MBTL histone methyl-lysine binding protein 1): biochemical pActivity 5.8
- LMNA (lamin A/C): biochemical pActivity 5.45
- LPDC: biochemical pActivity 7.0
- MAP2K1 (mitogen-activated protein kinase kinase 1): biochemical pActivity 6.1
- MAPK1 (mitogen-activated protein kinase 1): biochemical pActivity 4.82
- MAPT (microtubule associated protein tau): biochemical pActivity 5.05
- MEN1 (menin 1): biochemical pActivity 4.7
- MEX-5: biochemical pActivity 4.78
- NPSR1 (neuropeptide S receptor 1): biochemical pActivity 5.52
- POLB (DNA polymerase beta): biochemical pActivity 4.5
- POS-1: biochemical pActivity 4.75
- RAB9A (RAB9A, member RAS oncogene family): biochemical pActivity 6.4
- RAD51 (RAD51 recombinase): biochemical pActivity 7.52
- RAF1 (Raf-1 proto-oncogene, serine/threonine kinase): biochemical pActivity 5.45
- RECQL (RecQ like helicase): biochemical pActivity 5.8
- RORC (RAR related orphan receptor C): biochemical pActivity 4.65
- RXFP1 (relaxin family peptide receptor 1): biochemical pActivity 5.35
- S1PR1 (sphingosine-1-phosphate receptor 1): biochemical pActivity 5.63
- S1PR2 (sphingosine-1-phosphate receptor 2): biochemical pActivity 6.0; cellular pActivity 6.2
- S1PR4 (sphingosine-1-phosphate receptor 4): cellular pActivity 6.4
- SMAD3 (SMAD family member 3): biochemical pActivity 7.41
- SMN1 (survival of motor neuron 1, telomeric): biochemical pActivity 4.45
- TCF7L2 (transcription factor 7 like 2): cellular pActivity 6.52
- TDP2 (tyrosyl-DNA phosphodiesterase 2): biochemical pActivity 6.37
- TGR: biochemical pActivity 5.0
- THRB (thyroid hormone receptor beta): biochemical pActivity 6.15
